# cyclic nucleotide biosynthetic process

Organism: Macaca mulatta
Source: Gene Ontology annotations
Aspect: biological process
Evidence codes: IEA electronic annotation

The chemical reactions and pathways resulting in the formation of a cyclic nucleotide, a nucleotide in which the phosphate group is in diester linkage to two positions on the sugar residue.

Genes annotated directly: involved in, IEA (19):
- GUCY2D (guanylate cyclase 2D, retinal)
- GUCY1B1 (guanylate cyclase 1 soluble subunit beta 1)
- NPR1 (natriuretic peptide receptor 1)
- ADCY10 (adenylate cyclase 10)
- ADCY9 (adenylate cyclase 9)
- ADCY4 (adenylate cyclase 4)
- LOC719662 (adenylate cyclase type 10)
- GUCY1A2 (guanylate cyclase 1 soluble subunit alpha 2)
- ADCY6 (adenylate cyclase 6)
- ADCY8 (adenylate cyclase 8)
- ADCY2 (adenylate cyclase 2)
- GUCY1A1 (guanylate cyclase 1 soluble subunit alpha 1)
- GUCY2F (guanylate cyclase 2F, retinal)
- ADCY1 (adenylate cyclase 1)
- ADCY5 (adenylate cyclase 5)
- ADCY7 (adenylate cyclase 7)
- GUCY2C (guanylate cyclase 2C)
- NPR2 (natriuretic peptide receptor 2)
- ADCY3 (adenylate cyclase 3)

Further genes annotated to more specific terms (3):
NPPB, NPPA, NPPC

Identifier: GO:0009190
Synonyms: cyclic nucleotide anabolism; cyclic nucleotide biosynthesis; cyclic nucleotide formation; cyclic nucleotide synthesis
Parent terms: is a nucleotide biosynthetic process; is a cyclic nucleotide metabolic process
Child terms with annotated genes: cAMP biosynthetic process (10); cGMP biosynthetic process (11)
